# PMC3342315-pone.0036054.s011.xlsx-overlap PBX1 ChIP siRNA-Unnamed 5 PBX1

Organism: Homo sapiens
Source: Enrichr library Rummagene transcription factors
Set type: gene sets mined from supplementary tables of open-access papers
Resource: https://rummagene.com/

Genes (195):
ABCG1, ABHD14A, ADSS2, AIFM1, ALG8, AP3M2, APLP2, APPL1, AR, ARHGDIA, ARL16, ARPC2, ATP11B, ATP6AP1, ATP9A, BCL2L1, BCL6, BMF, BOLA2, BOLA2B, BTF3L4, CAPZB, CD46, CDKN1A, CDRT4,
CEP44, CERK, CHMP4C, CHST2, CIAO1, CMAS, CNOT3, CNTNAP2, COL4A5, COPA, CPNE1, CRYZL1, DACH1, DCAKD, DIABLO, DMAC2L, DMC1, DSTYK, DUSP12, DUSP23, DYNLT1, ECE2, EEF2KMT, EID2, EIF2A,
EIF4A1, EMC7, EPM2AIP1, EVI5L, F11R, FABP5, FABP5P3, FAM181A, FAM86B1, FAM86B2, FHL3, FOXA1, FOXO3, FYN, FZD2, GARRE1, GATD3, GNPNAT1, GON7, GPR37, GPT2, H2AJ, HABP4, HERPUD1, HGS,
HNRNPAB, HNRNPUL1, HSPA5, IDS, IGSF3, IP6K1, IVNS1ABP, JOSD1, JTB, JUP, KHDRBS3, KLF13, KLF5, LAMC2, LAMTOR2, LGMN, LGR4, LHPP, LRSAM1, LYPLA1, MEOX1, MGAT2, MOB4, MRPL55, MRPS5,
MTOR, MYG1, NCK1, NCKIPSD, NCSTN, NIPSNAP1, NLK, NMNAT2, NOMO1, NOMO2, NOMO3, NOXO1, OSBP, OSBPL2, OXR1, PCGF2, PDCD4, PHACTR1, PKP2, PLD3, PPP3CB, PRMT2, PRRT3, RAB5B, RANBP6,
RBM4, RFX7, RGCC, RIOX1, RPP25L, RPRM, RPS9, S100A10, S100A11, SBDS, SEC14L1, SENP2, SEPHS2, SERP1, SHISA5, SINHCAF, SIPA1L2, SKIC2, SLC29A2, SLC39A1, SLC39A11, SLC49A4, SORCS1, SP3, SPATS2L,
SPINT2, SPOCK2, SPTAN1, SRPRB, ST14, STK4, SULT1A1, SULT1A2, SULT1A3, SULT1A4, SUMF2, TCEAL3, TCEAL5, TIMM10, TM4SF1, TMED7, TMED7-TICAM2, TMEM14B, TMEM14C, TMEM14DP, TMEM14EP, TNFRSF19, TSC1, TSC22D3, TSPAN3,
TXNIP, UBAP2L, UBQLN4, UFSP2, UGP2, UPRT, USO1, WBP1, YBX1, YIPF1, ZFAND2B, ZHX2, ZNF277, ZNF358, ZNF410, ZNG1A, ZNG1B, ZNG1C, ZNG1E, ZNG1F

Study: PMC3342315
